Therapeutic Target Database, successful target

Drugs by highest clinical status
Approved: Cobicistat (modulator); Cobicistat/darunavir (modulator)


Target: Cytochrome P450 3A (CYP3A)
